Relations of Homo sapiens RAC3 in curated interaction databases, through Pathway Commons

RAC3 interacts with AAAS (BioGRID) [PMID 31871319]; ABCC1 (BioGRID) [PMID 31871319]; ABCC5 (BioGRID) [PMID 31871319]; ABCD3 (BioGRID) [PMID 31871319]; ABI1 (BioGRID) [PMID 31871319]; ABI2 (BioGRID) [PMID 31871319]; ABL2 (BioGRID) [PMID 31871319]; ACBD3 (BioGRID) [PMID 31871319]; ACBD5 (BioGRID) [PMID 31871319]; ACSL3 (BioGRID) [PMID 31871319]; ADAM9 (BioGRID) [PMID 31871319]; ADCY9 (BioGRID) [PMID 31871319]; ADD1 (BioGRID) [PMID 31871319]; ADD2 (BioGRID) [PMID 31871319]; ADD3 (BioGRID) [PMID 31871319]; ADGRE5 (BioGRID) [PMID 31871319]; ADGRG6 (BioGRID) [PMID 31871319]; ADGRL1 (BioGRID) [PMID 31871319]; ADGRL2 (BioGRID) [PMID 31871319]; ADIPOR1 (BioGRID) [PMID 31871319]; AFG3L2 (BioGRID) [PMID 31871319]; AHCYL1 (BioGRID) [PMID 31871319]; AHSG (BioGRID) [PMID 31871319]; AKAP12 (BioGRID) [PMID 31871319]; ALCAM (BioGRID) [PMID 31871319].
RAC3 interacts with ALDH3A2 (BioGRID) [PMID 31871319]; AMIGO2 (BioGRID) [PMID 31871319]; ANKLE2 (BioGRID) [PMID 31871319]; ANKRD11 (HPRD) [PMID 15184363]; ANKRD26 (BioGRID) [PMID 31871319]; ANKS1A (BioGRID) [PMID 31871319]; ANTXR1 (BioGRID) [PMID 31871319]; AP2M1 (BioGRID) [PMID 31871319]; AR (HPRD) [PMID 11747336]; ARAP2 (BioGRID) [PMID 31871319]; ARAP3 (BioGRID) [PMID 31871319]; ARFIP1 (BioGRID) [PMID 31871319]; ARFIP2 (IntAct/BioGRID) [PMID 32296183]; ARHGAP1 (BioGRID) [PMID 31871319]; ARHGAP21 (BioGRID) [PMID 31871319]; ARHGAP32 (BioGRID) [PMID 31871319]; ARHGAP35 (BioGRID) [PMID 31871319, 32203420]; ARHGAP39 (BioGRID) [PMID 31871319]; ARHGAP42 (BioGRID) [PMID 31871319]; ARHGAP5 (BioGRID) [PMID 31871319]; ARHGDIA (IntAct/BioGRID) [PMID 21900206, 35271311]; ARHGDIB (IntAct/BioGRID) [PMID 21900206]; ARHGEF12 (BioGRID) [PMID 31871319]; ARHGEF40 (BioGRID) [PMID 31871319]; ARHGEF6 (BioGRID) [PMID 31871319].
RAC3 interacts with ARHGEF7 (BioGRID) [PMID 31871319]; ARL13B (BioGRID) [PMID 31871319]; ARL6IP5 (BioGRID) [PMID 31871319]; ARMCX3 (BioGRID) [PMID 31871319]; ASAP1 (BioGRID) [PMID 31871319]; ATP11A (BioGRID) [PMID 31871319]; ATP13A3 (BioGRID) [PMID 31871319]; ATP1A1 (BioGRID) [PMID 31871319]; ATP1B3 (BioGRID) [PMID 31871319]; ATP2B1 (BioGRID) [PMID 31871319]; ATP6AP1 (BioGRID) [PMID 31871319]; ATP6AP2 (BioGRID) [PMID 31871319]; ATP7A (BioGRID) [PMID 31871319]; AUP1 (BioGRID) [PMID 31871319]; B2M (BioGRID) [PMID 31871319]; BAIAP2 (BioGRID) [PMID 31871319]; BAIAP2L1 (BioGRID) [PMID 31871319]; BASP1 (BioGRID) [PMID 31871319]; BLTP1 (BioGRID) [PMID 31871319]; BLTP3B (BioGRID) [PMID 31871319]; BMPR1A (BioGRID) [PMID 31871319]; BMPR2 (BioGRID) [PMID 31871319]; BRAF (BioGRID) [PMID 31871319]; BRK1 (BioGRID) [PMID 31871319]; BRSK2 (BioGRID) [PMID 31871319].
RAC3 interacts with BSG (BioGRID) [PMID 31871319]; C1QBP (BioGRID) [PMID 31871319]; C1orf226 (BioGRID) [PMID 31871319]; C2CD2 (BioGRID) [PMID 31871319]; C2CD5 (BioGRID) [PMID 31871319]; CABLES1 (BioGRID) [PMID 31871319]; CACYBP (IntAct) [PMID 20195357]; CALML3 (BioGRID) [PMID 33961781]; CANX (BioGRID) [PMID 31871319]; CARMIL1 (BioGRID) [PMID 31871319]; CASKIN2 (BioGRID) [PMID 31871319]; CAV1 (BioGRID) [PMID 31871319]; CAVIN1 (BioGRID) [PMID 31871319]; CBARP (BioGRID) [PMID 31871319]; CC2D1A (BioGRID) [PMID 31871319]; CCDC115 (BioGRID) [PMID 31871319]; CCDC47 (BioGRID) [PMID 31871319]; CCDC8 (BioGRID) [PMID 31871319]; CCDC88A (BioGRID) [PMID 31871319]; CD320 (BioGRID) [PMID 31871319]; CD44 (BioGRID) [PMID 31871319]; CD99 (BioGRID) [PMID 31871319]; CDC42 (BioGRID) [PMID 31871319]; CDC42BPA (BioGRID) [PMID 31871319]; CDC42BPB (BioGRID) [PMID 31871319].
RAC3 interacts with CDC42EP1 (BioGRID) [PMID 31871319]; CDC42EP4 (BioGRID) [PMID 31871319]; CDCA3 (BioGRID) [PMID 31871319]; CDH2 (BioGRID) [PMID 31871319]; CDK5 (BioGRID) [PMID 31871319]; CDKAL1 (BioGRID) [PMID 31871319]; CDKN2A (BioGRID) [PMID 31871319]; CEMIP2 (BioGRID) [PMID 31871319]; CEP55 (BioGRID) [PMID 31871319]; CEP89 (BioGRID) [PMID 31871319]; CFTR (IntAct) [PMID 36012204]; CGAS (BioGRID) [PMID 31871319]; CHCHD3 (BioGRID) [PMID 31871319]; CIB1 (BioGRID/HPRD) [PMID 11756406]; CIBAR1 (BioGRID) [PMID 31871319]; CISD1 (BioGRID) [PMID 31871319]; CISD2 (BioGRID) [PMID 31871319]; CKAP4 (BioGRID) [PMID 31871319]; CLCC1 (BioGRID) [PMID 31871319]; CLCN7 (BioGRID) [PMID 31871319]; CLDN3 (BioGRID) [PMID 31871319]; CLDND1 (BioGRID) [PMID 31871319]; CLTC (BioGRID) [PMID 31871319]; CMIP (BioGRID) [PMID 31871319]; CNNM3 (BioGRID) [PMID 31871319].
RAC3 interacts with CPD (BioGRID) [PMID 31871319]; CPNE8 (BioGRID) [PMID 31871319]; CRIM1 (BioGRID) [PMID 31871319]; CRYBG1 (BioGRID) [PMID 31871319]; CSNK1G3 (BioGRID) [PMID 31871319]; CTDSP1 (BioGRID) [PMID 31871319]; CTNNA1 (BioGRID) [PMID 31871319]; CTNNAL1 (BioGRID) [PMID 31871319]; CTNNB1 (BioGRID) [PMID 31871319]; CWC15 (IntAct) [PMID 20195357]; CXADR (BioGRID) [PMID 31871319]; CXCR4 (BioGRID) [PMID 31871319]; CYFIP1 (BioGRID) [PMID 31871319]; CYFIP2 (BioGRID) [PMID 31871319]; DAAM1 (BioGRID) [PMID 31871319]; DAB2IP (BioGRID) [PMID 31871319]; DAG1 (BioGRID) [PMID 31871319]; DCBLD1 (BioGRID) [PMID 31871319]; DDRGK1 (BioGRID) [PMID 31871319]; DDX46 (IntAct) [PMID 20195357]; DDX50 (BioGRID) [PMID 31871319]; DDX56 (BioGRID) [PMID 31871319]; DEPDC1B (BioGRID) [PMID 31871319]; DHCR7 (BioGRID) [PMID 31871319]; DIAPH1 (BioGRID) [PMID 31871319].
RAC3 interacts with DIAPH2 (BioGRID) [PMID 31871319]; DIAPH3 (BioGRID) [PMID 31871319]; DIP2A (BioGRID) [PMID 31871319]; DISP1 (BioGRID) [PMID 31871319]; DLG1 (BioGRID) [PMID 31871319]; DLG3 (BioGRID) [PMID 31871319]; DLG5 (BioGRID) [PMID 31871319]; DNMBP (BioGRID) [PMID 31871319]; DOCK11 (BioGRID) [PMID 31871319]; DOCK9 (BioGRID) [PMID 31871319]; DOP1A (BioGRID) [PMID 31871319]; DSC2 (BioGRID) [PMID 31871319]; DSG2 (BioGRID) [PMID 31871319]; DUSP9 (BioGRID) [PMID 27432908]; ECE1 (BioGRID) [PMID 31871319]; EFNB1 (BioGRID) [PMID 31871319]; EFNB2 (BioGRID) [PMID 31871319]; EFR3A (BioGRID) [PMID 31871319]; EGFR (BioGRID) [PMID 31871319]; EHBP1 (BioGRID) [PMID 31871319]; EHD1 (BioGRID) [PMID 31871319]; EHD2 (BioGRID) [PMID 31871319]; EIF2AK3 (BioGRID) [PMID 31871319]; ELOVL1 (BioGRID) [PMID 31871319]; EMC1 (BioGRID) [PMID 31871319].
RAC3 interacts with EMC2 (BioGRID) [PMID 31871319]; EMC3 (BioGRID) [PMID 31871319]; EMC7 (BioGRID) [PMID 31871319]; EMC8 (BioGRID) [PMID 31871319]; EMD (BioGRID) [PMID 31871319]; EPB41L1 (BioGRID) [PMID 31871319]; EPB41L3 (BioGRID) [PMID 31871319]; EPB41L5 (BioGRID) [PMID 31871319]; EPHA2 (BioGRID) [PMID 31871319]; EPHA3 (BioGRID) [PMID 31871319]; EPHA5 (BioGRID) [PMID 31871319]; EPHA6 (IntAct/BioGRID) [PMID 35384245]; EPHA7 (BioGRID) [PMID 31871319]; EPHB4 (BioGRID) [PMID 31871319]; EPS8 (BioGRID) [PMID 31871319]; ERBB2 (BioGRID) [PMID 31871319]; ERBIN (BioGRID) [PMID 31871319]; ESR1 (IntAct/BioGRID) [PMID 21217774]; ESYT1 (BioGRID) [PMID 31871319]; ESYT2 (BioGRID) [PMID 31871319]; EXD2 (BioGRID) [PMID 31871319]; EXOC3 (BioGRID) [PMID 31871319]; FAM131B (BioGRID) [PMID 31871319]; FAM135A (BioGRID) [PMID 31871319]; FAM171A1 (BioGRID) [PMID 31871319].
RAC3 interacts with FAM171A2 (BioGRID) [PMID 31871319]; FAM171B (BioGRID) [PMID 31871319]; FAM83B (BioGRID) [PMID 31871319]; FAM91A1 (BioGRID) [PMID 31871319]; FARP1 (BioGRID) [PMID 31871319]; FAT1 (BioGRID) [PMID 31871319]; FAT4 (BioGRID) [PMID 31871319]; FBXL19 (BioGRID) [PMID 24684802]; FCHO2 (BioGRID) [PMID 31871319]; FERMT2 (BioGRID) [PMID 31871319]; FHOD1 (BioGRID) [PMID 18786395]; FIBP (BioGRID) [PMID 31871319]; FKBP8 (BioGRID) [PMID 31871319]; FLOT1 (BioGRID) [PMID 31871319]; FLOT2 (BioGRID) [PMID 31871319]; FLRT2 (BioGRID) [PMID 31871319]; FLVCR1 (BioGRID) [PMID 31871319]; FMN2 (BioGRID) [PMID 31871319]; FNBP1 (BioGRID) [PMID 31871319]; FNBP1L (BioGRID) [PMID 31871319]; FRS2 (BioGRID) [PMID 31871319]; FRYL (BioGRID) [PMID 31871319]; FTSJ1 (BioGRID) [PMID 31871319]; FZD6 (BioGRID) [PMID 31871319]; GAB1 (BioGRID) [PMID 31871319].
RAC3 interacts with GARRE1 (BioGRID) [PMID 31871319]; GEN1 (BioGRID) [PMID 31871319]; GIT1 (BioGRID) [PMID 31871319]; GIT2 (BioGRID) [PMID 31871319]; GJA1 (BioGRID) [PMID 31871319]; GLUD2 (BioGRID) [PMID 31871319]; GNA11 (BioGRID) [PMID 31871319]; GNA13 (BioGRID) [PMID 31871319]; GNAS (BioGRID) [PMID 31871319]; GNB4 (BioGRID) [PMID 31871319]; GOLGA4 (BioGRID) [PMID 31871319]; GOLGA5 (BioGRID) [PMID 31871319]; GOLGB1 (BioGRID) [PMID 31871319]; GORASP2 (BioGRID) [PMID 31871319]; GPAT4 (BioGRID) [PMID 31871319]; GPM6A (BioGRID) [PMID 33961781]; GPRC5A (BioGRID) [PMID 31871319]; GPRIN1 (BioGRID) [PMID 31871319]; HACD2 (BioGRID) [PMID 31871319]; HACD3 (BioGRID) [PMID 31871319]; HDAC7 (IntAct/BioGRID) [PMID 32296183]; HIVEP2 (IntAct) [PMID 20195357]; HLA-A (BioGRID) [PMID 31871319]; HLA-B (BioGRID) [PMID 31871319]; HLA-C (BioGRID) [PMID 31871319].
RAC3 interacts with HNF1A (HPRD) [PMID 10777539]; HSD17B10 (BioGRID) [PMID 31871319]; HSPA5 (BioGRID) [PMID 28534368]; HSPA6 (BioGRID) [PMID 31871319]; IFNGR1 (BioGRID) [PMID 31871319]; IGF2R (BioGRID) [PMID 31871319]; IGSF3 (BioGRID) [PMID 31871319]; IL32 (BioGRID) [PMID 31871319]; IL6ST (BioGRID) [PMID 31871319]; IMMT (BioGRID) [PMID 31871319]; INHBA (BioGRID) [PMID 31871319]; IQGAP1 (BioGRID) [PMID 31871319, 35271311]; IQGAP2 (BioGRID) [PMID 31871319, 35271311]; IQGAP3 (BioGRID) [PMID 31871319, 33961781]; IRS4 (BioGRID) [PMID 31871319]; ITCH (BioGRID) [PMID 31871319]; ITGA1 (BioGRID) [PMID 31871319]; ITGA2 (BioGRID) [PMID 31871319]; ITGA3 (BioGRID) [PMID 31871319]; ITGA5 (BioGRID) [PMID 31871319]; ITGA6 (BioGRID) [PMID 31871319]; ITGAV (BioGRID) [PMID 31871319]; ITGB1 (BioGRID) [PMID 31871319]; ITM2B (BioGRID) [PMID 31871319]; ITPR1 (BioGRID) [PMID 31871319].
RAC3 interacts with JAG1 (BioGRID) [PMID 31871319]; JAK1 (BioGRID) [PMID 31871319]; JPH1 (BioGRID) [PMID 31871319]; JUP (BioGRID) [PMID 31871319]; KCNJ12 (BioGRID) [PMID 31871319]; KIAA1217 (BioGRID) [PMID 31871319]; KIAA1549 (BioGRID) [PMID 31871319]; KIDINS220 (BioGRID) [PMID 31871319]; KIF14 (BioGRID) [PMID 31871319]; KIF26B (BioGRID) [PMID 31871319]; KIRREL1 (BioGRID) [PMID 31871319]; KRIT1 (BioGRID) [PMID 31871319]; KTN1 (BioGRID) [PMID 31871319]; LAMTOR1 (BioGRID) [PMID 31871319]; LAMTOR3 (BioGRID) [PMID 31871319]; LBR (BioGRID) [PMID 31871319]; LDHB (IntAct) [PMID 20195357]; LEMD3 (BioGRID) [PMID 31871319]; LGR4 (BioGRID) [PMID 31871319]; LLGL1 (BioGRID) [PMID 31871319]; LMAN1 (BioGRID) [PMID 31871319]; LMNB1 (BioGRID) [PMID 31871319]; LMNB2 (BioGRID) [PMID 31871319]; LNPEP (BioGRID) [PMID 31871319]; LONP1 (BioGRID) [PMID 31871319].
RAC3 interacts with LRBA (BioGRID) [PMID 31871319]; LRP10 (BioGRID) [PMID 31871319]; LRP5 (BioGRID) [PMID 31871319]; LRP6 (BioGRID) [PMID 31871319]; LRRC59 (BioGRID) [PMID 31871319]; LRRC8A (BioGRID) [PMID 31871319]; LSR (BioGRID) [PMID 31871319]; LY86 (BioGRID) [PMID 33961781]; LYN (BioGRID) [PMID 31871319]; MACF1 (BioGRID) [PMID 31871319]; MACO1 (BioGRID) [PMID 31871319]; MAP3K11 (BioGRID) [PMID 31871319]; MAP3K21 (BioGRID) [PMID 31871319]; MAP4K4 (BioGRID) [PMID 31871319]; MAPT (IntAct) [PMID 35063084]; MARCKS (BioGRID) [PMID 31871319]; MARK2 (BioGRID) [PMID 31871319]; MARK3 (BioGRID) [PMID 31871319]; MAVS (BioGRID) [PMID 31871319]; MCAM (BioGRID) [PMID 31871319]; MFAP3 (BioGRID) [PMID 31871319]; MFF (BioGRID) [PMID 31871319]; MICAL3 (BioGRID) [PMID 31871319]; MICALL1 (BioGRID) [PMID 31871319]; MINK1 (BioGRID) [PMID 31871319].
RAC3 interacts with MMGT1 (BioGRID) [PMID 31871319]; MOSPD2 (BioGRID) [PMID 31871319]; MPP7 (BioGRID) [PMID 31871319]; MPZL1 (BioGRID) [PMID 31871319]; MRPL16 (BioGRID) [PMID 31871319]; MRPS5 (BioGRID) [PMID 31871319]; MTARC2 (BioGRID) [PMID 31871319]; MTDH (BioGRID) [PMID 31871319]; MTMR1 (BioGRID) [PMID 31871319]; MUC13 (BioGRID) [PMID 31871319]; MYC (BioGRID) [PMID 35013218]; MYO10 (BioGRID) [PMID 36861887]; MYO18A (BioGRID) [PMID 31871319]; MYO1E (BioGRID) [PMID 31871319]; MYOF (BioGRID) [PMID 31871319]; NAP1L1 (IntAct) [PMID 20195357]; NCK2 (BioGRID) [PMID 31871319]; NCKAP1 (BioGRID) [PMID 31871319]; NCL (IntAct) [PMID 20195357]; NCLN (BioGRID) [PMID 31871319]; NDC1 (BioGRID) [PMID 31871319]; NDFIP2 (BioGRID) [PMID 31871319]; NDRG1 (BioGRID) [PMID 31871319]; NECTIN2 (BioGRID) [PMID 31871319]; NECTIN3 (BioGRID) [PMID 31871319].
RAC3 interacts with NEFM (IntAct) [PMID 20195357]; NF1 (BioGRID) [PMID 31871319]; NF2 (BioGRID) [PMID 31871319]; NHS (BioGRID) [PMID 31871319]; NHSL3 (BioGRID) [PMID 31871319]; NIBAN2 (BioGRID) [PMID 31871319]; NISCH (BioGRID) [PMID 31871319]; NOS1AP (BioGRID) [PMID 31871319]; NOTCH1 (BioGRID) [PMID 31871319]; NOTCH2 (BioGRID) [PMID 31871319]; NRBP1 (IntAct/HPRD) [PMID 11956649]; NSDHL (BioGRID) [PMID 31871319]; NUMB (BioGRID) [PMID 31871319]; NUP155 (BioGRID) [PMID 31871319]; OCLN (BioGRID) [PMID 31871319]; OCRL (BioGRID) [PMID 31871319]; OLR1 (BioGRID) [PMID 31871319]; OSBPL3 (BioGRID) [PMID 31871319]; OSBPL8 (BioGRID) [PMID 31871319]; OSMR (BioGRID) [PMID 31871319]; PACSIN2 (BioGRID) [PMID 31871319]; PACSIN3 (BioGRID) [PMID 31871319]; PAK1 (IntAct/BioGRID) [PMID 14521508, 31871319]; PAK2 (BioGRID) [PMID 31871319]; PAK4 (BioGRID) [PMID 31871319].
RAC3 interacts with PALM (BioGRID) [PMID 31871319]; PALM2AKAP2 (BioGRID) [PMID 31871319]; PANX1 (BioGRID) [PMID 31871319]; PARD3 (BioGRID) [PMID 31871319]; PARD6B (IntAct/BioGRID) [PMID 31871319, 32296183]; PCDH10 (BioGRID) [PMID 31871319]; PCDH17 (BioGRID) [PMID 31871319]; PCDH7 (BioGRID) [PMID 31871319]; PDXDC1 (BioGRID) [PMID 31871319]; PDZD11 (BioGRID) [PMID 31871319]; PDZD8 (BioGRID) [PMID 31871319]; PEAK1 (BioGRID) [PMID 31871319]; PFN1 (BioGRID) [PMID 31871319]; PGRMC2 (BioGRID) [PMID 31871319]; PHACTR4 (BioGRID) [PMID 31871319]; PHLDB2 (BioGRID) [PMID 31871319]; PI4K2A (BioGRID) [PMID 31871319]; PI4KA (BioGRID) [PMID 31871319]; PICALM (BioGRID) [PMID 31871319]; PIK3CA (BioGRID) [PMID 31871319]; PIK3R1 (BioGRID) [PMID 31871319]; PIK3R2 (BioGRID) [PMID 31871319]; PIP5K1A (BioGRID) [PMID 31871319]; PKHD1 (BioGRID) [PMID 31871319]; PKP2 (BioGRID) [PMID 31871319].
RAC3 interacts with PKP4 (BioGRID) [PMID 31871319]; PLAC9 (BioGRID) [PMID 33961781]; PLCB4 (BioGRID) [PMID 31871319]; PLEKHA1 (BioGRID) [PMID 31871319]; PLEKHA4 (BioGRID) [PMID 31091453]; PLEKHA5 (BioGRID) [PMID 31871319]; PLEKHG3 (BioGRID) [PMID 31871319]; PLEKHG4 (BioGRID) [PMID 31871319]; PLXNA1 (BioGRID) [PMID 31871319]; PLXNB2 (BioGRID) [PMID 31871319]; PODXL (BioGRID) [PMID 31871319]; PODXL2 (BioGRID) [PMID 31871319]; POR (BioGRID) [PMID 31871319]; PPA1 (BioGRID) [PMID 31871319]; PPAN (BioGRID) [PMID 31871319]; PPFIA1 (BioGRID) [PMID 31871319]; PPFIBP1 (BioGRID) [PMID 31871319]; PPIA (BioGRID) [PMID 31871319]; PPP1R9A (BioGRID) [PMID 31871319]; PPP2R1A (BioGRID) [PMID 31871319]; PRKCI (BioGRID) [PMID 31871319]; PRKN (BioGRID) [PMID 35509820]; PSD3 (BioGRID) [PMID 31871319]; PTBP3 (IntAct) [PMID 22575643]; PTPN1 (BioGRID) [PMID 31871319].
RAC3 interacts with PTPN13 (BioGRID) [PMID 31871319]; PTPRF (BioGRID) [PMID 31871319]; PTPRJ (BioGRID) [PMID 31871319]; PTPRK (BioGRID) [PMID 31871319]; PTPRS (BioGRID) [PMID 31871319]; PTRH2 (BioGRID) [PMID 31871319]; RAB11FIP1 (BioGRID) [PMID 31871319]; RAB11FIP5 (BioGRID) [PMID 31871319]; RAB18 (BioGRID) [PMID 31871319]; RAB1A (BioGRID) [PMID 31871319]; RAB23 (BioGRID) [PMID 31871319]; RAB2A (BioGRID) [PMID 31871319]; RAB35 (BioGRID) [PMID 31871319]; RAB7A (BioGRID) [PMID 31871319]; RAB8A (BioGRID) [PMID 31871319]; RAB9A (BioGRID) [PMID 31871319]; RAC1 (IntAct/BioGRID) [PMID 28514442, 33961781, 35271311]; RAC2 (IntAct/BioGRID) [PMID 28514442, 33961781]; RACGAP1 (BioGRID) [PMID 31871319]; RAI14 (BioGRID) [PMID 31871319]; RALGAPA1 (BioGRID) [PMID 31871319]; RALGAPB (BioGRID) [PMID 31871319]; RAP1B (BioGRID) [PMID 31871319]; RAP1GDS1 (IntAct/BioGRID) [PMID 28514442, 33961781]; RAP2C (BioGRID) [PMID 31871319].
RAC3 interacts with RAPGEF1 (BioGRID) [PMID 31871319]; RASA3 (BioGRID) [PMID 31871319]; RASAL2 (BioGRID) [PMID 31871319]; RBM41 (IntAct) [PMID 20195357]; RBMX (BioGRID) [PMID 31871319]; RELCH (BioGRID) [PMID 31871319]; RELL1 (BioGRID) [PMID 31871319]; RHOC (BioGRID) [PMID 26344197]; RICTOR (BioGRID) [PMID 31871319]; RINL (BioGRID) [PMID 31871319]; ROCK1 (BioGRID) [PMID 31871319]; ROCK2 (BioGRID) [PMID 31871319]; ROR2 (BioGRID) [PMID 31871319]; RPL35A (BioGRID) [PMID 33961781]; RPN1 (BioGRID) [PMID 31871319]; RRAS2 (BioGRID) [PMID 31871319]; RRBP1 (BioGRID) [PMID 31871319]; RSL1D1 (BioGRID) [PMID 31871319]; RSRC1 (IntAct) [PMID 20195357]; RWDD1 (IntAct) [PMID 20195357]; RXRA (IntAct/DIP) [PMID 17947383]; SBF1 (BioGRID) [PMID 31871319]; SCAMP1 (BioGRID) [PMID 31871319]; SCAMP3 (BioGRID) [PMID 31871319]; SCARB1 (BioGRID) [PMID 31871319].
RAC3 interacts with SCFD1 (BioGRID) [PMID 31871319]; SCRIB (BioGRID) [PMID 31871319]; SCYL3 (BioGRID) [PMID 33961781]; SDC2 (BioGRID) [PMID 31871319]; SDCBP (BioGRID) [PMID 31871319]; SEC22B (BioGRID) [PMID 31871319]; SENP1 (BioGRID) [PMID 31871319]; SGCE (BioGRID) [PMID 31871319]; SH3BP4 (BioGRID) [PMID 31871319]; SHTN1 (BioGRID) [PMID 31871319]; SLC11A2 (BioGRID) [PMID 31871319]; SLC12A2 (BioGRID) [PMID 31871319]; SLC12A4 (BioGRID) [PMID 31871319]; SLC12A7 (BioGRID) [PMID 31871319]; SLC16A3 (BioGRID) [PMID 31871319]; SLC16A7 (BioGRID) [PMID 31871319]; SLC19A1 (BioGRID) [PMID 31871319]; SLC1A5 (BioGRID) [PMID 31871319]; SLC20A1 (BioGRID) [PMID 31871319]; SLC20A2 (BioGRID) [PMID 31871319]; SLC22A4 (BioGRID) [PMID 31871319]; SLC25A1 (BioGRID) [PMID 31871319]; SLC29A1 (BioGRID) [PMID 31871319]; SLC2A1 (BioGRID) [PMID 31871319]; SLC30A1 (BioGRID) [PMID 31871319].
RAC3 interacts with SLC30A5 (BioGRID) [PMID 31871319]; SLC38A1 (BioGRID) [PMID 31871319]; SLC38A2 (BioGRID) [PMID 31871319]; SLC38A5 (BioGRID) [PMID 31871319]; SLC39A10 (BioGRID) [PMID 31871319]; SLC39A14 (BioGRID) [PMID 31871319]; SLC39A6 (BioGRID) [PMID 31871319]; SLC3A2 (BioGRID) [PMID 31871319]; SLC4A2 (BioGRID) [PMID 31871319]; SLC4A7 (BioGRID) [PMID 31871319]; SLC6A15 (BioGRID) [PMID 31871319]; SLC6A8 (BioGRID) [PMID 31871319]; SLC7A1 (IntAct/BioGRID) [PMID 28514442, 31871319, 33961781]; SLC7A11 (BioGRID) [PMID 31871319]; SLC7A2 (BioGRID) [PMID 31871319]; SLC7A5 (BioGRID) [PMID 31871319]; SLC9A1 (BioGRID) [PMID 31871319]; SLC9A6 (IntAct/BioGRID) [PMID 28514442, 33961781]; SLCO4A1 (BioGRID) [PMID 31871319]; SLITRK3 (BioGRID) [PMID 31871319]; SLITRK4 (BioGRID) [PMID 31871319]; SLITRK5 (BioGRID) [PMID 31871319]; SMPD4 (BioGRID) [PMID 31871319]; SNAP23 (BioGRID) [PMID 31871319]; SNAP29 (BioGRID) [PMID 31871319].
RAC3 interacts with SNAP47 (BioGRID) [PMID 31871319]; SNRPN (BioGRID) [PMID 31871319]; SNTB2 (BioGRID) [PMID 31871319]; SOAT1 (BioGRID) [PMID 31871319]; SOWAHC (BioGRID) [PMID 31871319]; SPECC1 (BioGRID) [PMID 31871319]; SPRY4 (BioGRID) [PMID 31871319]; SPTAN1 (BioGRID) [PMID 31871319]; SPTBN1 (BioGRID) [PMID 31871319]; SPTBN2 (BioGRID) [PMID 31871319]; SPTLC1 (BioGRID) [PMID 31871319]; SRGAP2 (BioGRID) [PMID 31871319]; SRP9 (BioGRID) [PMID 31871319]; SRPRA (BioGRID) [PMID 31871319]; SRPRB (BioGRID) [PMID 31871319]; SSR1 (BioGRID) [PMID 31871319]; STBD1 (BioGRID) [PMID 31871319]; STEAP3 (BioGRID) [PMID 31871319]; STIM1 (BioGRID) [PMID 31871319]; STIM2 (BioGRID) [PMID 31871319]; STK11IP (BioGRID) [PMID 31871319]; STOM (BioGRID) [PMID 31871319]; STON2 (BioGRID) [PMID 31871319]; STT3B (BioGRID) [PMID 31871319]; STX10 (BioGRID) [PMID 31871319].
RAC3 interacts with STX12 (BioGRID) [PMID 31871319]; STX16 (BioGRID) [PMID 31871319]; STX4 (BioGRID) [PMID 31871319]; STX5 (BioGRID) [PMID 31871319]; STX6 (BioGRID) [PMID 31871319]; STX7 (BioGRID) [PMID 31871319]; STX8 (BioGRID) [PMID 31871319]; STXBP3 (BioGRID) [PMID 31871319]; SUN1 (BioGRID) [PMID 31871319]; SUN2 (BioGRID) [PMID 31871319]; SWAP70 (BioGRID) [PMID 31871319]; SYDE1 (BioGRID) [PMID 31871319]; SYNJ2 (BioGRID) [PMID 31871319]; TACC1 (BioGRID) [PMID 31871319]; TAF7 (BioGRID) [PMID 31871319]; TANC1 (BioGRID) [PMID 31871319]; TAOK3 (BioGRID) [PMID 31871319]; TBC1D10B (BioGRID) [PMID 31871319]; TBC1D2B (BioGRID) [PMID 31871319]; TENM3 (BioGRID) [PMID 31871319]; TFRC (BioGRID) [PMID 31871319]; TGFA (BioGRID) [PMID 33961781]; TGFBR1 (BioGRID) [PMID 31871319]; THEM6 (BioGRID) [PMID 31871319]; TM4SF5 (BioGRID) [PMID 33961781].
RAC3 interacts with TMEM199 (BioGRID) [PMID 31871319]; TMEM209 (BioGRID) [PMID 31871319]; TMEM237 (BioGRID) [PMID 31871319]; TMEM59 (BioGRID) [PMID 31871319]; TMEM9 (BioGRID) [PMID 31871319]; TMPO (BioGRID) [PMID 31871319]; TNFRSF10A (BioGRID) [PMID 31871319]; TNFRSF10B (BioGRID) [PMID 31871319]; TNFRSF21 (BioGRID) [PMID 31871319]; TOR1AIP1 (BioGRID) [PMID 31871319]; TRIM13 (BioGRID) [PMID 31871319]; TRIOBP (BioGRID) [PMID 31871319]; TRIP11 (BioGRID) [PMID 31871319]; TRPM7 (BioGRID) [PMID 31871319]; UACA (BioGRID) [PMID 31871319]; UBE2G2 (BioGRID) [PMID 31871319]; UBE2J1 (BioGRID) [PMID 31871319]; UBTF (BioGRID) [PMID 35271311]; UBXN4 (BioGRID) [PMID 31871319]; UNC5B (BioGRID) [PMID 31871319]; USP6NL (BioGRID) [PMID 31871319]; UTP20 (BioGRID) [PMID 31871319]; UTRN (BioGRID) [PMID 31871319]; VAMP3 (BioGRID) [PMID 31871319]; VAMP7 (BioGRID) [PMID 31871319].
RAC3 interacts with VAMP8 (BioGRID) [PMID 31871319]; VANGL1 (BioGRID) [PMID 31871319]; VANGL2 (BioGRID) [PMID 31871319]; VAPA (BioGRID) [PMID 31871319]; VAPB (BioGRID) [PMID 31871319]; VASN (BioGRID) [PMID 31871319]; VCP (BioGRID) [PMID 35562734]; VEZT (BioGRID) [PMID 31871319]; VPS13A (BioGRID) [PMID 31871319]; VPS45 (BioGRID) [PMID 31871319]; VPS51 (BioGRID) [PMID 31871319]; VRK2 (BioGRID) [PMID 31871319]; VTI1B (BioGRID) [PMID 31871319]; WAS (IntAct) [PMID 14521508]; WASF1 (BioGRID) [PMID 31871319]; WASF2 (BioGRID) [PMID 31871319]; WDR11 (BioGRID) [PMID 31871319]; WDR41 (BioGRID) [PMID 31871319]; WDR6 (BioGRID) [PMID 31871319]; WWP2 (BioGRID) [PMID 31871319]; XIAP (IntAct) [PMID 22117219]; XPR1 (BioGRID) [PMID 31871319]; YES1 (BioGRID) [PMID 31871319]; YIPF5 (BioGRID) [PMID 31871319]; YKT6 (BioGRID) [PMID 31871319].
RAC3 interacts with YWHAB (BioGRID) [PMID 31871319]; YWHAE (BioGRID) [PMID 31871319]; YWHAG (BioGRID) [PMID 31871319]; YWHAZ (BioGRID) [PMID 31871319]; ZC3HAV1 (BioGRID) [PMID 31871319]; ZDHHC20 (BioGRID) [PMID 31871319]; ZDHHC5 (BioGRID) [PMID 31871319]; ZDHHC8 (BioGRID) [PMID 31871319]; ZFYVE16 (BioGRID) [PMID 31871319]; ZNF706 (IntAct) [PMID 20195357]; ZSWIM7 (BioGRID) [PMID 33961781].
RAC3 is affected by FAD(3-) (IntAct) [PMID 14681455, 16326715, 24598074, 27048830].
RAC3 is in a complex with CYBA (IntAct) [PMID 14681455, 16326715, 24598074, 27048830]; CYBB (IntAct) [PMID 14681455, 16326715, 24598074, 27048830]; NCF1 (IntAct) [PMID 14681455, 16326715, 24598074, 27048830]; NCF2 (IntAct) [PMID 14681455, 16326715, 24598074, 27048830]; NCF4 (IntAct) [PMID 14681455, 16326715, 24598074, 27048830].